# Contractures of the large joints

Organism: Homo sapiens
Source: Human Phenotype Ontology gene annotations

Genes with this phenotype in their diseases (5):
- PEX5 (peroxisomal biogenesis factor 5): rhizomelic chondrodysplasia punctata type 5 (OMIM:616716, 1/4)
- DPM2 (dolichyl-phosphate mannosyltransferase subunit 2, regulatory): Congenital muscular dystrophy with intellectual disability and severe epilepsy (ORPHA:329178, frequent)
- PLAA (phospholipase A2 activating protein): PLAA-associated neurodevelopmental disorder (ORPHA:521426, frequent); neurodevelopmental disorder with progressive microcephaly, spasticity, and brain anomalies (OMIM:617527, 7/7)
- CLIC2 (CLIC family member 2): X-linked intellectual disability-cardiomegaly-congestive heart failure syndrome (ORPHA:324410, frequent)
- RBMX (RNA binding motif protein X-linked): Severe X-linked intellectual disability, Gustavson type (ORPHA:3078, occasional)

Genes in whose patients this phenotype was looked for and not seen (2):
- EMILIN1 (elastin microfibril interfacer 1): arterial tortuosity-bone fragility syndrome (OMIM:620908, 0/6)
- LGI1 (leucine rich glioma inactivated 1): developmental and epileptic encephalopathy 121 (OMIM:621475, 0/3)

Identifier: HP:0005781
Parent terms: is a Flexion contracture
